Disease: mucopolysaccharidosis Ih
Species: Drosophila melanogaster
Database: Alliance of Genome Resources disease annotations
Description: A mucopolysaccharidosis I characterized by a severe phenotype that includes dysostosis multiplex, cognitive impairment, heart disease, respiratory problems, corneal clouding, hepatosplenomegaly, coarse facies and reduced life expectancy that has material basis in homozygous or compound heterozygous mutation in the IDUA gene on chromosome 4p16.3.
Identifier: DOID:0111390
Synonyms: dysostosis multiplex; dysostosis multiplex syndrome; Gargoylism; Gargoylisms; Hurler's Disease; Hurler's Syndrome
Parent terms: is a autosomal recessive disease; is a mucopolysaccharidosis I
Evidence codes: IEA electronic annotation

Associated genes (1):
- Idua (alpha-L-iduronidase): implicated via orthology, IEA based on IDUA (Hsa)
